Set: spliceosomal complex (GO:0005681)
Species: Caenorhabditis elegans
Database: WormEnrichr library GO Cellular Component 2018
Set type: genes annotated to a Gene Ontology cellular component

Genes (29):
bud-13, bud-31, cacn-1, ddx-15, emb-4, F40F8.11, isy-1, let-858, lsm-7, mog-1, mog-4, phf-5, prp-9, rnf-113, sftb-1, sftb-2, sftb-6, sluh-7, snr-1, snr-3, snr-7, snrp-200, stip-1, syf-1, syf-2,
syf-3, uaf-1, uaf-2, wbp-11
